Organism: Mus musculus
Source: miEAA, miRWalk GO mature

microRNAs (15):
mmu-miR-124-3p, mmu-miR-135a-5p, mmu-miR-149-5p, mmu-miR-15a-5p, mmu-miR-16-5p, mmu-miR-17-5p, mmu-miR-20a-5p, mmu-miR-21a-5p, mmu-miR-297a-5p, mmu-miR-340-5p, mmu-miR-362-5p, mmu-miR-425-5p, mmu-miR-466h-5p, mmu-miR-541-5p, mmu-miR-9-5p

microRNA set: GO0030414 peptidase inhibitor activity
